Progenitor cells, Testicle
Mus musculus, singleCellBase

Subtypes: Differentiating cell progenitors; Spermatogonial progenitor
Papers: Developmental kinetics and transcriptome dynamics of stem cell specification in the spermatogenic lineage | Staged developmental mapping and X chromosome transcriptional dynamics during Mouse spermatogenesis
Tissue: Testicle

Markers, PMID 31243281 (4):
- Dnmt3a (DNA methyltransferase 3A)
- Sohlh1 (spermatogenesis and oogenesis specific basic helix-loop-helix 1)
- Sox3 (SRY (sex determining region Y)-box 3)
- Dnmt3b (DNA methyltransferase 3B)

Markers, PMID 31243281 (2):
Sox3, Neurog3

Markers, PMID 30890697 (5):
Rarg, Upp1, Lin28a, Neurog3, Nanos3
